Organism: Homo sapiens
Source: Harmonizome dataset DepMap CRISPR Gene Dependency
Set type: cell line
Association: gene-cell line associations by sensitivity of cell line to gene knockdown
Measurement: relative cell proliferation

Genes (1082):
LSMEM1, MGME1, CDHR2, PYCARD, CMSS1, CDKN1B, ZNF121, MXD3, BFAR, RP1, TEKTIP1, CFAP119, MANSC1, LCK, DCUN1D4, ARL14EP, CPZ, RNF138, BMERB1, OR5H14, REEP5, SLC67A2, C5orf24, ANKRD13A, DHX57,
HNMT, RIPPLY1, PDF, C1orf105, SETD4, SHTN1, MRGPRG, PLA2G1B, GNAS, SELENOS, CUX2, DNAJB1, ABHD10, IAH1, MORN4, PECR, BDH2, TSN, POLH, ARHGAP18, MINDY1, PARP6, LRRCC1, SNX11, OBSL1,
ZBTB33, TSLIG3A, PRG4, ALX1, JAM3, SYCE2, THEM6, TRPT1, SPATA2, CAPS, EVA1B, HNRNPAB, LRRC23, TEC, PRRC1, MLYCD, HIRIP3, MAT2B, GMFB, RRP1B, CISH, BCAS4, AGTRAP, OR56B4, DNAAF19,
H1-3, SCMH1, PAQR4, RAB26, WNT16, TMED1, MUC1, NANOS3, CPNE4, TMEM52, GRAMD2A, PPIF, UBXN4, METTL25B, HSPH1, MPZL1, DENND6A, OR7A5, ASPNAT, TTC39B, H3C12, CAMK2N2, SBSPON, A4GNT, SAYSD1,
RAB33B, TMCC1, BBS9, EMX1, BTG3, PPT1, BAG1, GSTO1, CHST10, ALOX12, PTRH2, SLC2A6, USP16, CSRP2, MACROD1, SLC25A17, SPRY2, HTATIP2, PIGX, TMED6, HUS1B, H1-1, OAZ1, GABBR2, HMOX2,
DTNB, CRYGA, STARD13, ALKBH7, CCL26, E2F4, INO80E, UCHL3, UPP1, LEPROTL1, PCDHA1, AP4M1, RIN1, OSER1, CRYBB3, KATNAL1, GMFG, PPM1H, ULBP3, ZNF277, SLC35E2B, IL36G, CYS1, KHK, LIMA1,
TMEM39B, CNOT8, KREMEN2, OAZ3, NIPSNAP1, KLHL25, FLOT1, MORN1, ZNF439, CEP57, RRAGD, WDR62, MCOLN2, ARHGEF1, GLT8D1, BCKDK, TBC1D12, ZNF501, TMEM69, AQP9, LMAN1L, DOC2A, BAG2, SLC60A1, IL23A,
RNF7, CASP9, ZBED2, ATP5IF1, CALML6, SBK1, CNBP, TTC24, HPCAL1, UQCC5, OTOP2, C11orf68, PCSK1N, MRM1, DALRD3, BRMS1L, TYW2, CCDC85B, CZIB, C1orf74, HMCES, TSTD1, SFRP2, UNG, P2RX5,
DNAJC12, CREG1, TAS2R5, TH, FBXW5, FST, ZSCAN9, N4BP2L1, MCRIP2, IL18BP, NME1, BLOC1S5, XXYLT1, PGBD2, NAP1L4, SLC22A5, ANKRD6, ATOH1, CCDC13, QDPR, PGAP2, PGK2, RBPMS, PCDHA5, DENND5A,
TGOLN2, TSSC4, GPANK1, OR8D1, TCFL5, BET1L, MAP3K3, WASF3, PRKD3, FABP3, SLC25A11, COX7A2L, KCNA3, TSPAN4, MXRA8, LRRC41, IGFN1, KCNK3, VPS37B, ZKSCAN2, MGAT4D, NBN, PRKAB2, TMEM53, VEGFB,
HOXD11, BIN3, ABCB9, CYP2A6, CSAG1, ZNF655, SHCBP1, ARF5, DKK2, PEX39, PYDC1, MATCAP2, DNAH1, GABBR1, ACTMAP, MTMR11, TMEM233, MBLAC1, FAM209A, SLC44A5, RBBP8NL, H4C2, ARC, DNASE1L3, FRMPD1,
S100A1, ZNF771, NEURL1, NIF3L1, DYNLRB2, FAM209B, SLC36A3, FABP12, COMMD6, STMND1, ZFYVE26, TIGD5, RBM38, RDH5, ZNF394, TCTN3, PPP1R18, TMEM179B, TTC9C, PNCK, ZFP57, SP110, C11orf16, GON7, SHISAL2B,
PAQR3, PLEC, ZDHHC17, CTDSP2, MRNIP, RXFP4, CCDC97, AHR, ARFIP2, RAB24, SNCG, DIPK1B, FOXB1, GXYLT1, NPFF, COL13A1, TM7SF2, SAAL1, ST3GAL3, HTR1B, LRRC73, AKAP10, RO60, PIDD1, TPH2,
NEBL, GAS1, ARHGDIA, PCDHB13, SHF, HSD11B1L, TRIM15, CCNT2, CRYZ, ALKBH4, SSNA1, GATD1, SLC8A3, RBM45, CASS4, PCDHB4, COX6A2, VWA1, H2BC18, SLC34A3, C11orf87, B3GALT4, RND3, CLDN6, DNAJB9,
IQCC, VCPKMT, IGFBP6, ETHE1, COX6B2, TSPAN1, SEC16B, FBXL19, TRIOBP, NRIP3, MCCC2, FNDC10, GRM8, MLH1, IGFBPL1, POLM, CCN5, GLIS2, RALGAPB, CNTRL, P3H1, RUFY1, RAD23A, CA7, PGLYRP4,
KLHL21, OR13G1, LHFPL6, PNRC2, ADGRG2, KCNMB4, OSCP1, DCDC2B, PHC2, MTMR12, H1-10, UBE2E3, B3GNT1, GABRE, IFT70A, HORMAD2, MMP23B, ARHGEF11, ADGRG6, PDC, GPR19, NOMO1, BRI3BP, SACK1E, BRAF,
HDGF, NME5, ZNF513, UNC119, ZCCHC10, FOSL2, RPE65, E2F8, APOL2, SERINC4, H4C1, MAP4, HECTD3, CRELD2, TMEM33, SCAMP4, MUC15, FN3KRP, SMIM22, RAD51AP2, SAV1, RGMB, NRP2, MBOAT4, ETV3L,
DGKQ, PYCR1, SRI, PPM1J, KIAA0513, NAB1, MCEE, USHBP1, STIMATE, EME1, BTBD18, SPMIP8, KLHL34, GPS2, FATE1, SCAMP3, SRR, HNRNPUL1, RUFY3, ZNF629, ARFGAP1, IRF2BPL, NRG2, OR52B2, SOX10,
EFNB3, ZNF696, FBXO36, LRRN4CL, NR2F6, LSMEM2, ZC3H7A, NRAP, ZDHHC24, FKTN, ZBTB37, CDPF1, GATAD1, SIGLEC8, C8orf76, FCRL2, SLC22A13, C6orf141, NUDT3, AGO1, YY1AP1, FCRL3, ARHGEF16, HRG, ZNF766,
MICALL1, MACROH2A1, CAMKMT, CFAP44, WNT3A, ERLEC1, DRC2, ADAMTS4, TMEM38A, PTX3, PYGB, PRIMPOL, RNF175, H3C1, WDR6, SIMC1, APOBEC2, CDH12, FANCD2OS, TAC4, HTR3E, CHMP4C, FKBP2, FOXRED2, RELL2,
LAT, NR0B2, HCFC1R1, BABAM1, MROH6, CDK5R2, NMRAL1, TUFT1, OR6C68, HTN3, EFEMP2, VRTN, SELP, KL, MIF4GD, PGRMC2, PUS1, SPG7, IVL, PHYHIP, PCBD2, CD68, SMC1B, SENP1, CFAP70,
TYW1, NXPE3, MDK, DRAM1, BCDIN3D, TPM2, FUCA1, NUDT8, PSMC3IP, SULT1A2, ARFGEF2, STX10, GSPT2, THTPA, DIPK1A, TMIE, DMRTA1, IFNL1, ADGRG5, ID4, ATF6B, HOXC4, PKP4, GNAT3, KHDC1,
TTC21A, TRIM52, CNOT12, TBL2, OPN4, PLCE1, NME3, OXLD1, SAMD11, RSPH6A, APOD, IL4I1, TNNI1, MORC3, C1orf52, KCTD12, MGST1, KIAA2013, CCDC158, SIRT4, GLS, SEMA3E, RNPEP, ARHGEF15, PHLDA2,
FAHD2A, EXOC3L1, MYCBPAP, SEL1L3, SFXN3, TMEM79, TLCD1, URGCP, EGR4, INAVA, HOXC11, FRMD3, DCST1, PGLYRP1, MAP10, PYGL, DUSP4, PON2, NELL1, HNRNPDL, PFKFB4, ELOVL4, CORO1C, TBC1D23, ZBTB7C,
WDR83OS, PTH, C17orf67, MLKL, CDS1, DPY19L2, TTC32, HOXC8, MAGEF1, ATAT1, PTCH2, IFI30, ZSWIM7, C16orf96, GRIP1, EVI2A, SLC35F5, DAGLB, RGS10, MIOX, SHOC1, TXNL1, ZMYM2, CD109, HIF1AN,
GABARAPL1, SH2D1B, SPIC, GPR148, OR9G1, ZNF283, PRKAG1, DNASE2, CXCL8, CGB7, KIAA1328, CAPZA3, ALG10, ME3, TEX22, TPH1, PBX3, EMC6, SRSF12, CABLES2, RPS6KA4, DPP8, PLEKHG6, PSME2, MZF1,
IKBIP, MYO5A, C16orf95, CCDC74A, TAPBP, PABIR3, YPEL4, KIF21A, DDX39A, FNIP2, TOM1L1, IFIH1, GPRC5C, XPO4, CIC, RNASEL, PIK3C2A, HLA-DMA, H2AC21, SYNPO2L, IL15RA, MAPK1, PEAK1, DCHS1, FSIP2,
APOM, GSTM4, PPP1R12C, C3AR1, GLTP, TRDMT1, VKORC1L1, BDKRB1, TAF4B, CEP57L1, ANKRD40, ELOA, MAP3K1, COMMD9, ZUP1, OR6C75, EPS8L3, SLC9B2, MTA1, MICB, MCCD1, MS4A14, MUTYH, TMTC1, ATAD3B,
BSDC1, HES7, TMED8, PPIB, C22orf23, PRICKLE1, HNRNPR, H3C10, XPA, CDK3, IFT22, IFITM10, ZNF687, ETV3, NKX2-4, TICAM2, CELF2, IRF7, UFSP1, EGLN1, HNRNPUL2, GUSB, NAA11, GPC6, KLRC3,
KIAA0232, ZNF138, ICMT, RNF185, PPP3CC, GGT6, IDH2, SKI, CDH4, CNRIP1, PARK7, SLC2A13, ZNF41, XPO6, TWF2, TOR1AIP2, CHST13, VIT, MBD6, SLC7A6, MAGEB2, PRUNE1, ZNF692, CD96, SPATA19,
WDR38, GPATCH2L, ZNF621, EEPD1, SLC35F6, DAG1, PPM1G, ZFR, ACER3, EGR3, RAD54L, ZBTB47, SLFNL1, TRIM4, GPR3, CHD1, SIX5, CREBRF, MAGEA1, APEH, TRMT13, AGO4, KRTCAP2, EBI3, BLVRA,
UBAP2, TMBIM1, RAB39A, ADSS1, LIN7A, TMEM171, KHDC4, KRTAP3-3, NSUN5, DEDD, SLC25A43, ASF1B, IFT140, RABL2B, CDC42EP2, MAP2K2, ORMDL1, PTK6, HECA, UBE2O, RND2, LENG9, PLIN3, EIF4A2, PPP1R35,
PRAF2, SLC18B1, CCDC74B, HASPIN, BCAT1, PIGY, SLCO4A1, UBB, BCL6, GLYATL2, UBE2B, YPEL1, SPATA24, DCBLD2, MTHFS, DPP9, CLTB, ACE2, SNX19, YWHAB, OR6C1, RITA1, NFATC2, ATN1, FOXO4,
CD163, XRCC1, SLC7A10, MOGS, SELENON, HTR6, GPR21, ANKRD55, H3C7, COL25A1, VAT1, LMO1, ZNF280A, ADPRS, H3-3B, CTSO, REEP1, HCST, PAIP1, PARN, CIAO2A, PDP2, OTUD4, SCAF1, TRAF7,
MORF4L2, LMTK2, SORT1, LTBP3, TRMT1L, HDAC1, LINS1, TMEM230, IGF2R, ROPN1, TAS2R3, MAP3K19, CD40, ATP8B2, CLIC6, P2RY11, MIDN, CEP170B, ITIH6, ABHD11, RAB25, SMIM18, SIVA1, NDUFAF5, TRIM61,
CCNI, DSCC1, TIMP3, COQ9, LRRC75B, MAIP1, MYCBP, CDC25A, CSKMT, MAZ, PI15, BEGAIN, MZT2B, RBMS1, SLC25A42, GH2, PLXNA3, MAPK1IP1L, HMG20B, TM2D3, ELN, OR13C9, IFI16, HAO2, NEK2,
RIPOR3, AKIRIN1, HOXC10, FIGLA, NOTO, CCDC184, ADIG, MLX, TMTC2, PINLYP, BMP7, ARL5C, SPRED3, FBXL14, DIDO1, LRFN3, EPYC, ITM2C, TMCC3, HYAL1, HOXA9, LAMB1, CEP95, STK31, GAP43,
ADAMTS1, UNC13B, RNASEH1, TBC1D19, REEP2, GNAT1, ADHFE1, SIT1, TMEM170A, TMEM115, ZEB2, FBXO21, RPRML, ABLIM2, HACD1, ZFAND2B, ZNF225, CXCL12, MTURN, BTC, C3orf52, HJV, HIPK1, SLC6A8, SLC27A5,
LTAP1, SAFB2, ANKS6, GLUD1, C1orf53, CSNK1G3, CSPP1, SYCP2, WDR88, OSMR, TSFM, PLXND1, TLDC2, NUDT16, PGAM2, L2HGDH, INHBE, SCN9A, PHF13, CRYL1, CHRNG, PLEKHJ1, PODXL, ISOC1, CCNG2,
KLK11, USP47, H2BC3, GNGT2, HTRA3, FBRSL1, C9, GSTP1, HHAT, HOXD13, TRMT61B, NT5DC2, CREB3L4, KRTAP12-2, MBTD1, MYG1, KCNK7, NODAL, PMP22, HNRNPD, CDKN2D, POTEE, RDM1, ENOPH1, ANKRD16,
LYSMD1, TRMU, ALDH8A1, GRIK2, ZNF711, POU6F1, TAB3, MMP26, ZNF397, FAM135A, MARCHF9, LYZ, KLF2, PTTG1, LIMD2, SDHAF2, SETD3, ANP32E, ING2, SLC30A7, FAH, CHURC1, FEM1B, H4C6, CFAP52,
C6orf15, MDP1, OR1L3, AHSP, SLC26A8, AGRN, SOX9, CCDC34, BMP8B, C19orf18, ERLIN1, GCFC2, C2CD5, PIGW, ZNF789, DLD, NR1D2, ZNFX1, ELL3, NAALADL2, ALKBH1, LASP1, YTHDF1, KIAA1143, CREBZF,
EPS8L2, GPT2, SGTA, BTNL9, GATAD2A, ZNF185, CHRNB2, PLAC8L1, CATSPERD, C12orf57, HENMT1, LKAAEAR1, ZNF77, RBM23, TOR2A, MYO1E, C22orf15, PLEKHB2, ITPR1, GOLGA2, DCD, LCN12, H2AC7, SLC7A5, SAT2,
ADRM1, KHDC3L, SSR1, SLC51A, MTFP1, GLRX2, PRKCZ

Gene set: HT144SKINFV2
Melanoma cell line (Cancer Dependency Map)
Link: https://depmap.org/portal/cell_line/ACH-002460
